MAPK cascade
Xenopus tropicalis, Gene Ontology annotations

An intracellular protein kinase cascade containing at least a MAP kinase (MAPK). It starts with the activation of a MAP3K, and the consecutive activation of a MPK2K and a MAPK. The cascade can also contain an additional tier: the upstream MAP4K. The kinases in each tier phosphorylate and activate the kinase in the downstream tier to transmit a signal within a cell.

Identifier: GO:0000165
Synonyms: MAP kinase cascade; MAP kinase kinase kinase cascade; MAPK signal transduction; MAPKKK cascade; mitogen-activated protein kinase cascade
Parent terms: is a intracellular signaling cassette
Child terms with annotated genes: JNK cascade (14); p38MAPK cascade (8); stress-activated MAPK cascade (2); ERK1 and ERK2 cascade (1)
Aspect: biological process
Evidence codes: IBA biological aspect of ancestor; IEA electronic annotation; ISS sequence or structural similarity

Genes annotated directly (2):
- pabpn1 (poly(A) binding protein, nuclear 1): acts upstream of or within, ISS
- zfp36l2 (ZFP36 ring finger protein-like 2): acts upstream of or within, ISS

Genes annotated directly: acts upstream of or within, IEA (7):
mapk13 map3k5 map3k7 map3k15 mapk12 pea15 map3k4

Genes annotated directly: involved in, IBA (69):
- araf (A-Raf proto-oncogene, serine/threonine kinase)
- braf (B-Raf proto-oncogene, serine/threonine kinase)
- LOC100490567 (TRAF2 and NCK-interacting protein kinase)
- LOC100493985 (serine/threonine-protein kinase dst1-like)
- LOC100495971 (traf2 and NCK-interacting protein kinase)
- LOC100496269 (traf2 and NCK-interacting protein kinase)
- LOC101730221 (traf2 and NCK-interacting protein kinase-like)
- LOC101730936 (serine/threonine-protein kinase shk1/pak1-like)
- LOC101732101 (traf2 and NCK-interacting protein kinase)
- LOC101732166 (serine/threonine-protein kinase mig-15-like)
- LOC101732328 (serine/threonine-protein kinase mig-15)
- LOC101732794 (traf2 and NCK-interacting protein kinase-like)
- LOC101733330 (STE20/SPS1-related proline-alanine-rich protein kinase-like)
- LOC101733468 (traf2 and NCK-interacting protein kinase-like)
- LOC101733778 (traf2 and NCK-interacting protein kinase)
- LOC101735228 (traf2 and NCK-interacting protein kinase-like)
- LOC105947043 (traf2 and NCK-interacting protein kinase-like)
- LOC108645249 (serine/threonine-protein kinase mig-15-like)
- LOC108645269 (uncharacterized LOC108645269)
- LOC108645372 (serine/threonine-protein kinase mig-15-like)
- LOC108645398 (serine/threonine-protein kinase mig-15-like)
- LOC108645634 (serine/threonine-protein kinase dst1)
- LOC108648112 (traf2 and NCK-interacting protein kinase)
- LOC116406651 (serine/threonine-protein kinase dst1-like)
- LOC116406964 (serine/threonine-protein kinase mig-15-like)
- LOC116406965 (serine/threonine-protein kinase mig-15-like)
- LOC116406966 (serine/threonine-protein kinase mig-15-like)
- LOC116406967 (serine/threonine-protein kinase mig-15-like)
- LOC116406968 (serine/threonine-protein kinase mig-15-like)
- LOC116406969 (serine/threonine-protein kinase mig-15-like)
- LOC116406970 (serine/threonine-protein kinase mig-15-like)
- LOC116406971 (serine/threonine-protein kinase mig-15-like)
- LOC116406972 (serine/threonine-protein kinase dst4-like)
- LOC116406975 (serine/threonine-protein kinase mig-15-like)
- LOC116407991 (serine/threonine-protein kinase dst1-like)
- LOC116407992 (serine/threonine-protein kinase mig-15-like)
- LOC116408021 (serine/threonine-protein kinase mig-15-like)
- LOC116408051 (serine/threonine-protein kinase dst1-like)
- LOC116408223 (serine/threonine-protein kinase mig-15-like)
- LOC116408587 (traf2 and NCK-interacting protein kinase-like)
- LOC116409467 (traf2 and NCK-interacting protein kinase-like)
- LOC116409475 (traf2 and NCK-interacting protein kinase-like)
- LOC116409704 (traf2 and NCK-interacting protein kinase-like)
- LOC116410387 (traf2 and NCK-interacting protein kinase-like)
- LOC116410493 (traf2 and NCK-interacting protein kinase-like)
- LOC116410878 (serine/threonine-protein kinase mig-15-like)
- LOC116410899 (mitogen-activated protein kinase kinase kinase kinase 4-like)
- LOC116411572 (traf2 and NCK-interacting protein kinase-like)
- LOC116411592 (traf2 and NCK-interacting protein kinase-like)
- LOC116411656 (traf2 and NCK-interacting protein kinase-like)
- LOC116411657 (serine/threonine-protein kinase mig-15-like)
- LOC116411660 (traf2 and NCK-interacting protein kinase-like)
- LOC116411710 (traf2 and NCK-interacting protein kinase-like)
- LOC116412251 (mitogen-activated protein kinase kinase kinase kinase 4-like)
- LOC116412310 (serine/threonine-protein kinase mig-15-like)
- LOC116412384 (mitogen-activated protein kinase kinase kinase kinase 4-like)
- map2k1 (mitogen-activated protein kinase kinase 1)
- map2k4 (mitogen-activated protein kinase kinase 4)
- map2k5 (mitogen-activated protein kinase kinase 5)
- map2k6 (mitogen-activated protein kinase kinase 6)
- map3k1 (mitogen-activated protein kinase kinase kinase 1)
- map3k14 (mitogen-activated protein kinase kinase kinase 14)
- map3k22 (mitogen-activated protein kinase kinase kinase 22)
- map3k8 (mitogen-activated protein kinase kinase kinase 8)
- map4k4 (mitogen-activated protein kinase kinase kinase kinase 4)
- mink1 (misshapen-like kinase 1)
- nrk (Nik related kinase)
- raf1 (Raf-1 proto-oncogene, serine/threonine kinase)
- tnik (TRAF2 and NCK interacting kinase)

Further genes annotated to more specific terms (12):
- mapk14 (mitogen-activated protein kinase 14)
- map2k7 (mitogen-activated protein kinase kinase 7)
- map3k3 (mitogen-activated protein kinase kinase kinase 3)
- map3k19 (mitogen-activated protein kinase kinase kinase 19)
- map3k12 (mitogen-activated protein kinase kinase kinase 12)
- mapk8ip2 (mitogen-activated protein kinase 8 interacting protein 2)
- map3k20 (mitogen-activated protein kinase kinase kinase 20)
- mapk8 (mitogen-activated protein kinase 8)
- map3k2 (mitogen-activated protein kinase kinase kinase 2)
- map3k13 (mitogen-activated protein kinase kinase kinase 13)
- mapk8ip1 (mitogen-activated protein kinase 8 interacting protein 1)
- mapk10 (mitogen-activated protein kinase 10)
